Gene set: Episodic Vomiting
Species: Homo sapiens
Database: Harmonizome dataset DisGeNET Gene-Phenotype Associations
Description: Paroxysmal, recurrent episodes of vomiting. (Human Phenotype Ontology, HP_0002572)
Link: https://www.disgenet.org/browser/0/1/0/C1838993
Set type: phenotype
Association: gene-phenotype associations curated from genetic association studies
Measurement: genetic association by data aggregation from genome-wide association and other genetic association studies

Genes (33):
SLC25A15, IVD, MT-ND6, DDC, FLNC, MT-CYB, NTRK2, MT-ATP6, PNPLA8, INHBA, MT-ND2, CCM2, ABCD1, KRIT1, CLASP1, PTPN11, MT-CO2, MT-ND4, HMGCL, PDCD10, MT-ND3, PDSS2, MT-CO3, D2HGDH, MT-ND5,
COQ2, GK, ALG11, MT-ND1, SRCAP, SHANK3, MT-CO1, FIGNL1
